Organism: Homo sapiens
Source: Harmonizome dataset GO Biological Process Annotations 2015
Set type: biological process

Genes (16):
ITGB3, PDGFRB, SIX4, AAMP, PLAU, BIN3, SIX1, MET, PARVA, THBS4, PLAT, SMO, DDR1, NET1, ITGB1BP1, ROCK1

Gene set: muscle cell migration
The orderly movement of a muscle cell from one site to another, often during the development of a multicellular organism. (Gene Ontology, GO_0014812)
Link: http://amigo.geneontology.org/amigo/term/GO:0014812
